Organism: Homo sapiens
Source: Harmonizome dataset GeneRIF Biological Term Annotations
Set type: biological term
Association: gene-biological term associations from literature-supported statements describing functions of genes
Measurement: association by literature curation

Genes (91):
- ITGB1 (integrin subunit beta 1)
- LAMA5 (laminin subunit alpha 5)
- RHOG (ras homolog family member G)
- CABP1 (calcium binding protein 1)
- COL17A1 (collagen type XVII alpha 1 chain)
- F2R (coagulation factor II thrombin receptor)
- MMP14 (matrix metallopeptidase 14)
- HSPG2 (heparan sulfate proteoglycan 2)
- MYH9 (myosin heavy chain 9)
- STAT3 (signal transducer and activator of transcription 3)
- EGFR (epidermal growth factor receptor)
- CDCP1 (CUB domain containing protein 1)
- ITGA4 (integrin subunit alpha 4)
- TNFRSF12A (TNF receptor superfamily member 12A)
- SLC25A22 (solute carrier family 25 member 22)
- HDAC6 (histone deacetylase 6)
- RAC1 (Rac family small GTPase 1)
- MIR200C (microRNA 200c)
- VLDLR (very low density lipoprotein receptor)
- SLIT2 (slit guidance ligand 2)
- CXCR4 (C-X-C motif chemokine receptor 4)
- ZYX (zyxin)
- SCN8A (sodium voltage-gated channel alpha subunit 8)
- GCG (glucagon)
- MPL (MPL proto-oncogene, thrombopoietin receptor)
- CABP5 (calcium binding protein 5)
- CYTIP (cytohesin 1 interacting protein)
- ACTN1 (actinin alpha 1)
- ARF6 (ARF GTPase 6)
- TRPC1 (transient receptor potential cation channel subfamily C member 1)
- DOCK1 (dedicator of cytokinesis 1)
- EPB41 (erythrocyte membrane protein band 4.1)
- RAPH1 (Ras association (RalGDS/AF-6) and pleckstrin homology domains 1)
- DIAPH3 (diaphanous related formin 3)
- KCNT1 (potassium sodium-activated channel subfamily T member 1)
- PPP1R14B (protein phosphatase 1 regulatory inhibitor subunit 14B)
- FN1 (fibronectin 1)
- SERPINA1 (serpin family A member 1)
- PTTG1 (PTTG1 regulator of sister chromatid separation, securin)
- PIK3CG (phosphatidylinositol-4,5-bisphosphate 3-kinase catalytic subunit gamma)
- MYH10 (myosin heavy chain 10)
- MLN (motilin)
- DCX (doublecortin)
- TM2D1 (TM2 domain containing 1)
- MYO9A (myosin IXA)
- IQGAP1 (IQ motif containing GTPase activating protein 1)
- MMP7 (matrix metallopeptidase 7)
- ITGA5 (integrin subunit alpha 5)
- VNN2 (vanin 2)
- CLASP2 (cytoplasmic linker associated protein 2)
- KCNN4 (potassium calcium-activated channel subfamily N member 4)
- LHCGR (luteinizing hormone/choriogonadotropin receptor)
- TBC1D24 (TBC1 domain family member 24)
- BCL2 (BCL2 apoptosis regulator)
- IFNG (interferon gamma)
- EZR (ezrin)
- PLAUR (plasminogen activator, urokinase receptor)
- TGFB1 (transforming growth factor beta 1)
- CTSZ (cathepsin Z)
- CDC42 (cell division cycle 42)
- FGFR2 (fibroblast growth factor receptor 2)
- SRY (sex determining region Y)
- PLCB1 (phospholipase C beta 1)
- LAMC2 (laminin subunit gamma 2)
- MC1R (melanocortin 1 receptor)
- ARVCF (ARVCF delta catenin family member)
- CASP8 (caspase 8)
- TPP1 (tripeptidyl peptidase 1)
- MUC4 (mucin 4, cell surface associated)
- TG (thyroglobulin)
- LRP8 (LDL receptor related protein 8)
- ITGA3 (integrin subunit alpha 3)
- RELN (reelin)
- GRK2 (G protein-coupled receptor kinase 2)
- CORO1A (coronin 1A)
- ATAT1 (alpha tubulin acetyltransferase 1)
- LGALS1 (galectin 1)
- ADAM17 (ADAM metallopeptidase domain 17)
- GNRH1 (gonadotropin releasing hormone 1)
- SCN1A (sodium voltage-gated channel alpha subunit 1)
- ELMO1 (engulfment and cell motility 1)
- CXCL1 (C-X-C motif chemokine ligand 1)
- ITGA6 (integrin subunit alpha 6)
- ITGB2 (integrin subunit beta 2)
- PTK2B (protein tyrosine kinase 2 beta)
- CD151 (CD151 molecule (Raph blood group))
- F2RL1 (F2R like trypsin receptor 1)
- SORBS3 (sorbin and SH3 domain containing 3)
- DKK1 (dickkopf Wnt signaling pathway inhibitor 1)
- CD44 (CD44 molecule (IN blood group))
- PDIA4 (protein disulfide isomerase family A member 4)

Gene set: migrating
